GO term: poly(U) RNA binding
Species: Sus scrofa
Database: Gene Ontology annotations
Description: Binding to a sequence of uracil residues in an RNA molecule.
Identifier: GO:0008266
Synonyms: poly(U) binding
Parent terms: is a poly-pyrimidine tract binding
Aspect: molecular function
Evidence codes: IEA electronic annotation

Genes annotated directly: enables, IEA (10):
ATXN1 DAZAP1 DIS3L2 FMR1 IFIT5 MSI1 PABPC1 PNPT1 RBM11 SSB
